GO0002686 negative regulation of leukocyte migration
Rattus norvegicus, miEAA, miRWalk GO mature

microRNAs (3):
rno-miR-150-5p, rno-miR-290, rno-miR-342-3p
